Organism: Homo sapiens
Source: miEAA, miRTarBase mature

microRNAs (10):
hsa-miR-371a-5p, hsa-miR-371b-5p, hsa-miR-372-5p, hsa-miR-373-5p, hsa-miR-5088-3p, hsa-miR-513c-5p, hsa-miR-514b-5p, hsa-miR-5588-3p, hsa-miR-616-5p, hsa-miR-6807-5p

microRNA set: VWCE
